microRNA set: VAMP1
Species: Homo sapiens
Database: miEAA, miRTarBase mature

microRNAs (25):
hsa-miR-1236-3p, hsa-miR-1255b-2-3p, hsa-miR-1266-3p, hsa-miR-19a-3p, hsa-miR-19b-3p, hsa-miR-205-5p, hsa-miR-2682-3p, hsa-miR-296-5p, hsa-miR-3677-3p, hsa-miR-3929, hsa-miR-4478, hsa-miR-4662a-3p, hsa-miR-4663, hsa-miR-4671-5p, hsa-miR-4757-5p, hsa-miR-548b-3p, hsa-miR-6744-3p, hsa-miR-6781-3p, hsa-miR-6819-3p, hsa-miR-6840-3p, hsa-miR-6877-3p, hsa-miR-6878-3p, hsa-miR-7152-5p, hsa-miR-874-5p, hsa-miR-877-3p
